Organism: Mus musculus
Source: Mouse Genome Informatics, Mammalian Phenotype annotations of single-gene genotypes

Genes whose perturbation gives this phenotype (1):
- Hdac2 (histone deacetylase 2): Hdac2<Gt(W035F03)Joe>/Hdac2<Gt(W035F03)Joe> PMID:17322895

Phenotype: thick myocardium compact layer
increased thickness of the outer, dense layer of the myocardium
Identifier: MP:0030564
Synonyms: thick myocardial compact layer
Parent terms: is a abnormal myocardium compact layer morphology
